complement-dependent cytotoxicity
Mus musculus, Gene Ontology annotations

Cell killing caused by the membrane attack complex formed following complement activation.

Identifier: GO:0097278
Parent terms: is a cell killing
Aspect: biological process
Evidence codes: IEA electronic annotation; IMP mutant phenotype; ISO sequence orthology

Genes annotated directly (2):
- C3 (complement component 3): acts upstream of or within, IMP PMID:25284781
- Rab27a (RAB27A, member RAS oncogene family): involved in, IEA; ISO
